microRNA set: negative regulation of matrix metallopeptidase secretion (GO:1904465)
Species: Mus musculus
Database: miEAA, GO Annotations mature

microRNAs (1):
mmu-miR-29b-3p
